decreased spleen red pulp amount
Mus musculus (genes given as human orthologs), Harmonizome dataset MPO Gene-Phenotype Associations

reduction in the quantity of the parenchymatous tissue network of the spleen that consists of loose plates or cords (sinuses) infiltrated with red blood cells where most of the blood filtration occurs and degenerate erythrocytes are removed from the circulation (Mammalian Phenotype Ontology, MP_0008477)

Link: http://www.informatics.jax.org/searches/Phat.cgi?id=MP:0008477
Set type: phenotype
Association: gene-phenotype associations from phenotyping studies of knockout mice
Measurement: association by various assays depending on phenotype

Genes (11):
SPI1 GATA1 IKZF1 ASXL1 GGT1 IL10 TP53 LYN GSTK1 COL10A1 DKC1
